Organism: Caenorhabditis elegans
Source: Alliance of Genome Resources disease annotations
Evidence codes: IEA electronic annotation

Associated genes (1):
- sma-6 (Serine/threonine-protein kinase receptor sma-6): implicated via orthology, IEA based on Bmpr1a (Mmu)

Disease: Ebstein anomaly
A tricuspid valve disease that is a congenital heart defect in which the septal leaflet of the tricuspid valve is displaced towards the apex of the right ventricle of the heart.
Identifier: DOID:14289
Synonyms: Ebstein's Anomaly; Ebstein's anomaly of common atrioventricular valve; Ebstein's anomaly of right atrioventricular valve; Ebstein's anomaly of tricuspid valve; Ebstein's Malformation; Ebstein Malformation
Parent terms: is a tricuspid valve disease; is a congenital heart disease
